microRNA: gga-miR-12276-5p
Species: Gallus gallus
Database: miRDB v6.0
Method: targets predicted by MirTarget, scored from 50 to 100; a score above 80 is most likely real

Predicted targets, score 80 to 90 (17):
- LOC101750757 (uncharacterized LOC101750757)
- PPP2R2A (protein phosphatase 2 regulatory subunit Balpha)
- RC3H2 (ring finger and CCCH-type domains 2)
- AAK1 (AP2 associated kinase 1)
- PLEKHM1 (pleckstrin homology and RUN domain containing M1)
- HRH2 (histamine receptor H2)
- SEPTIN6 (septin 6)
- ATP9A (ATPase phospholipid transporting 9A (putative))
- PAFAH2 (platelet activating factor acetylhydrolase 2)
- ST6GALNAC6 (ST6 N-acetylgalactosaminide alpha-2,6-sialyltransferase 6)
- LARP6L (La ribonucleoprotein domain family member 6)
- MYO3B (myosin IIIB)
- LOC101752166 (uncharacterized LOC101752166)
- RNF166 (ring finger protein 166)
- KLF4 (Kruppel like factor 4)
- NCBP2 (nuclear cap binding protein subunit 2, 20kDa)
- RBM15 (RNA binding motif protein 15)

Predicted targets, score 90 to 100 (7):
- NR4A1 (nuclear receptor subfamily 4 group A member 1)
- GZMK (granzyme K)
- C5AR1 (complement C5a receptor 1)
- MEX3D (mex-3 RNA binding family member D)
- SLC25A24 (solute carrier family 25 member 24)
- LOC107049554 (uncharacterized LOC107049554)
- THAP10 (THAP domain containing 10)

Transcript models since retired from RefSeq, score 80 or more (22):
- XM_003642688
- XM_015273944
- XM_015273946
- XM_015273947
- XM_015273948
- XM_015273950
- XM_015273951
- XM_015274250
- XM_015285284
- XM_015285285
- XM_015289474
- XM_015289677
- XM_015289678
- XM_015289679
- XM_015295038
- XM_015295043
- XM_015296519
- XM_015297336
- XM_015297337
- XM_015297494
- XM_015297769
- XM_015297770
